Organism: Mus musculus
Source: miEAA, miRWalk GO mature

microRNAs (13):
mmu-miR-124-3p, mmu-miR-136-5p, mmu-miR-15a-5p, mmu-miR-181a-5p, mmu-miR-223-3p, mmu-miR-24-3p, mmu-miR-26a-5p, mmu-miR-301b-3p, mmu-miR-324-3p, mmu-miR-340-5p, mmu-miR-362-5p, mmu-miR-503-5p, mmu-miR-7b-5p

microRNA set: GO0007200 phospholipase c activating g protein coupled receptor signaling pathway
